Organism: Macaca mulatta
Source: Gene Ontology annotations
Aspect: biological process
Evidence codes: IBA biological aspect of ancestor; IEA electronic annotation; ISS sequence or structural similarity

Genes annotated directly (2):
- CDIN1 (CDAN1 interacting nuclease 1): involved in, IEA; IBA
- EPO (erythropoietin): involved in, IBA; IEA; ISS

Genes annotated directly: involved in, IEA (22):
- GATA1 (GATA binding protein 1)
- HCLS1 (hematopoietic cell-specific Lyn substrate 1)
- KIT (KIT proto-oncogene, receptor tyrosine kinase)
- UBA5 (ubiquitin like modifier activating enzyme 5)
- UFL1 (UFM1 specific ligase 1)
- MFHAS1 (multifunctional ROCO family signaling regulator 1)
- KLF1 (KLF transcription factor 1)
- RACGAP1 (Rac GTPase activating protein 1)
- KMT2E (lysine methyltransferase 2E (inactive))
- MIMS2 (mitochondrial inner membrane scaffold 2)
- RPS14 (ribosomal protein S14)
- KCNQ1 (potassium voltage-gated channel subfamily Q member 1)
- MYB (MYB proto-oncogene, transcription factor)
- SLC25A38 (solute carrier family 25 member 38)
- IKZF1 (IKAROS family zinc finger 1)
- RCOR1 (REST corepressor 1)
- SLC1A5 (solute carrier family 1 member 5)
- HSPA9 (heat shock protein family A (Hsp70) member 9)
- BAP1 (BRCA1 associated deubiquitinase 1)
- DYRK3 (dual specificity tyrosine phosphorylation regulated kinase 3)
- TAL1
- MPIG6B (megakaryocyte and platelet inhibitory receptor G6b)

Genes annotated directly: involved in, IBA (5):
- ATP5IF1 (ATP synthase inhibitory factor subunit 1)
- EPAS1 (endothelial PAS domain protein 1)
- F7FL02
- SELENOW (selenoprotein W)
- ZFPM1 (zinc finger protein, FOG family member 1)

Genes annotated directly: involved in, IBA; IEA (4):
- AHSP (alpha hemoglobin stabilizing protein)
- CASP3 (caspase 3)
- FLVCR1 (FLVCR choline and heme transporter 1)
- JAK2 (Janus kinase 2)

Further genes annotated to more specific terms (23):
ABCB10, CDK5RAP3, CEBPG, DMTN, G6PD, HBA, HBA1, HBB, HBE1, HBG2, HBM, HBQ1, HEATR3, LYAR, MED1, NCKAP1L, NEMP1, PLEK2, SH2B3, SLC25A40, SMIM1, TSPO2, ZBTB7A

GO term: erythrocyte differentiation
The process in which a myeloid precursor cell acquires specializes features of an erythrocyte.
Identifier: GO:0030218
Synonyms: erythrocyte cell differentiation; erythropoiesis; RBC differentiation; red blood cell differentiation
Parent terms: is a myeloid cell differentiation; part of erythrocyte homeostasis
Child terms with annotated genes: enucleate erythrocyte differentiation (4); nucleate erythrocyte differentiation (2); erythrocyte development (22); definitive erythrocyte differentiation (1)
